Organism: Saccharomyces cerevisiae S288C
Source: Alliance of Genome Resources disease annotations
Evidence codes: IEA electronic annotation

Associated genes (1):
- JHD1: implicated via orthology, IEA based on KDM2B (Hsa)

Disease: neurodevelopmental disorder with congenital cardiac defects and variable renal and ocular abnormalities
A autosomal dominant intellectual developmental disorder characterized by global developmental delay with hypotonia, mildly delayed walking and speech acquisition, impaired intellectual development ranging from learning difficulties to severe cognitive impairment, behavioral abnormalities or autistic features, and congenital heart defects that has material basis in heterozygous mutation in the KDM2B gene on chromosome 12q24.
Identifier: DOID:0070694
Synonyms: NEDCRO
Parent terms: is a autosomal dominant intellectual developmental disorder
